platelet formation (GO:0030220)
Mus musculus, miEAA, GO Annotations indirect mature

microRNAs (38):
mmu-miR-106a-5p, mmu-miR-106b-5p, mmu-miR-1192, mmu-miR-124-3p, mmu-miR-125b-1-3p, mmu-miR-125b-5p, mmu-miR-126a-3p, mmu-miR-126a-5p, mmu-miR-132-3p, mmu-miR-133a-3p, mmu-miR-149-5p, mmu-miR-150-5p, mmu-miR-17-5p, mmu-miR-181a-5p, mmu-miR-19b-3p, mmu-miR-1a-3p, mmu-miR-20a-5p, mmu-miR-20b-5p, mmu-miR-223-3p, mmu-miR-24-3p, mmu-miR-26a-5p, mmu-miR-27b-3p, mmu-miR-290a-5p, mmu-miR-292a-5p, mmu-miR-3065-5p,
mmu-miR-30e-5p, mmu-miR-327, mmu-miR-339-5p, mmu-miR-344d-3p, mmu-miR-344e-3p, mmu-miR-3964, mmu-miR-410-3p, mmu-miR-425-5p, mmu-miR-495-3p, mmu-miR-5101, mmu-miR-541-5p, mmu-miR-590-3p, mmu-miR-93-5p
